ZNF304 (zinc finger protein 304)
Homo sapiens, ChEA3 tissue library, breast

Content: genes co-expressed with the factor in samples of this tissue

Co-expressed genes (300):
GLUD1P3, ZNF134, ZNF776, CDK17, SLC25A36P1, SMAD4, CICP7, AC093166.2, IMP3P1, C10orf62, RP1-159M24.1, CTD-2555K7.3, POM121L10P, MARK2P17, AC068831.12, SHC1P1, U51561.1, GAPDHP45, UGT2A2, DUSP8P2, FGFR3P1, RPSAP34, RP5-998G20.1, OR2P1P, OR7A18P,
IZUMO1R, RP11-20P5.2, DPEP3, UBBP3, RP11-345P4.11, AC114814.2, ACTL7B, ACNATP, NPAP1P6, KRT8P19, DMRTB1, NYX, MTND2P17, OR51S1, RP4-562J12.1, GYG1P1, SPMAP1, RP11-420L9.2, AC002523.1, RPSAP66, MRPS21P2, AC138035.3, ZNF555, CAPZA3, CLRN2,
RP11-548K12.7, PEAK3, OR10H1, NUS1P3, SERPINH1P1, ZNF614, GNAT1, KRT74, SLC4A9, LY6L, RP1-169K13.3, FGF6, ADAMTSL1, R3HDM4, ECM1P2, IL17B, TMEM17, PURA, RP11-351O2.2, RP11-1360M22.2, LA16C-60H5.7, AC097523.1, OR4A4P, POU5F1P6, CH507-236L23.5,
KRTAP4-5, OR4B1, BMS1P8, RPSAP15, RPL34P29, RP11-959I15.1, IFNA10, RP11-395C3.1, LHFPL1, RUFY3, BCAR1P2, AC104131.1, RP11-963H1.1, RP13-672B3.5, OR2L1P, AC006130.4, PHOX2B, RP11-29B11.5, DRD3, PLPP4, RP11-570J4.2, TAAR2, AC062016.2, SERPINA2, DAGLB,
RP11-344N17.6, AF238378.7, AC111200.7, RP11-548K12.6, FATE1, GGTA2P, ZNF274, TMEM229A, OR1A1, GAPDHP23, GLTPD2, LL22NC03-80A10.6, IFNLR1, AC006022.4, OR6J1, LGI3, TAS1R2, ZNF420, PIK3R4, RP11-417B4.3, RP11-424C20.2, ULBP2, KRT27, BPIFB4, RIBC1,
IGHVII-78-1, DMC1, OR4G4P, EDEM3, RP11-116B19.2, KIAA0232, SLAMF1, MPC1L, ASIC2, NTSR2, KRTAP5-5, KRTAP10-3, RP11-6B19.3, RANBP6, HMGB3P7, HMGN1P2, ZNF322, SALL4P6, SPATA31F2P, POM121L4P, TMEM97P1, SMARCAD1, TNRC18P2, TMEM235, CICP19,
CST13P, TOMM40L, OR7A1P, CDNF, RP11-810H18.1, LTN1, ZNF112, GTF2H1, PARG, AC104308.2, AL022345.10, ZNF415, HIGD1AP14, LCN9, ZSCAN5B, IPPK, CCN6, RBM8B, ALG1L15P, ELMOD2, ZNF189, ICE1, ATOH7, TRIM24, MRGPRX3,
OBI1, ZNF510, MIER3, MARCHF7, DENND1C, KIR2DL2, CDKL4, RPL18AP16, ZBTB6, RFKP2, AC013399.3, RP11-457I16.4, FOXL2, KRTAP4-1, RP11-212D19.5, GLUD1P2, ZNF184, RP11-368P15.1, ZNF227, TRAPPC11, REG1B, MTCO1P52, ZNF260, ZSCAN20, OR2T27,
AQP2, ALS2, RP11-15K19.2, SF3B1, WAPL, AC005722.4, ZNF845, ZNF772, MAG, TRIM39, G3BP2, DNAJC13, RASA1, LMBRD2, ARK2N, RP11-556O9.3, CTD-2160D9.1, REEP3, LIPM, AC010240.3, IL3, SFPQP1, YTHDC2, ZBTB41, FBXO38,
DNAJB1P1, CTC-295J13.3, LARP4, TM9SF3, CAPN14, MAGEA10, GRAMD4P6, PJA2, CTDP1, ZNF146, ZAN, ZMPSTE24, ZNF436, TIAM1, TRAPPC8, IGHVII-53-1, RP11-404G16.2, UBR1, IPMK, RNF111, PGA5, GAPDHP21, SNX18P9, RP11-55J15.2, BLTP3B,
RBM12, MIB1, ATAD1, TMED7, AQR, GBX2, MFAP3, SMARCA5, RP13-93L13.2, AF196972.4, ZNF770, CUL5, OR4A42P, RANBP2, KIF4CP, RPP25L, TEX55, CCNT2, COPB1, OR2A7, GLT6D1, KLF2P1, CD2, ZNF418, DUSP8P1,
GPR83, RP3-341D10.1, DHX15, H3C6, BBS10, DMRTA2, SETX, MAP3K7, CSTF2T, SLC71A1, NUP153, SOCS6, DNAJB14, LEMD3, SLC30A6, ZNF654, ADAD1, FBXW11, ZBTB1, EFR3A, UBA6, EXOC1, RNMT, OPN4, ARFGEF2
